# nemaline myopathy

Organism: Homo sapiens
Source: DISEASES (Jensen lab), knowledge channel; confidence from 1 to 5

A congenital myopathy characterized by generally non-progressive muscle weakness of varying severity and problems with the tone and contraction of skeletal muscles. The muscle cells contain abnormal clumps of threadlike material called nemaline bodies.

Genes annotated directly (1):
- MYPN (myopalladin): confidence 4, UniProtKB-KW

Genes annotated directly: confidence 5, MedlinePlus | confidence 4, UniProtKB-KW (10):
ACTA1, CFL2, KBTBD13, KLHL40, KLHL41, LMOD3, NEB, TNNT1, TPM2, TPM3

Identifier: DOID:3191
Synonyms: nemaline body disease; nemaline myopathies; nemaline rod disease; nemaline rod myopathy; Rod Body Disease; Rod-Body Myopathies
Parent terms: is a congenital myopathy
Child terms with annotated genes: nemaline myopathy 3 (1)
